Organism: Homo sapiens
Source: miEAA, NPInter mature

microRNAs (2):
hsa-miR-2117, hsa-miR-769-3p

microRNA set: SARM1
